Gene list: 4a-Carbinolamine tetrahydrobiopterin
Species: Homo sapiens
Database: Harmonizome dataset HMDB Metabolites of Enzymes
Link: http://www.hmdb.ca/metabolites/HMDB02215
Set type: metabolite
Association: protein-metabolite associations by manual literature curation
Measurement: association by literature curation

Genes (7):
PAH, PCBD1, PCBD2, QDPR, TH, TPH1, TPH2
